Organism: Mus musculus
Source: CellMarker 2.0
Tissue: Bone marrow
Condition: normal

Marker genes (1):
- Tcf7 (transcription factor 7, T cell specific): reported as TCF-1; experiment (PMID 33123174)

Cell type: Memory-like CD8+ T cell, Bone marrow
Papers: Helpless Priming Sends CD8+ T Cells on the Road to Exhaustion. Frontiers in immunology 2020 (PMID 33123174)
